Lung-cd8-positive, Alpha-Beta T Cell
Homo sapiens, Enrichr library Tabula Sapiens

Set type: marker genes of a cell type
Resource: https://tabula-sapiens-portal.ds.czbiohub.org/

Genes (100):
- ACTG1 (actin gamma 1)
- B2M (beta-2-microglobulin)
- BTG1 (BTG anti-proliferation factor 1)
- CALM1 (calmodulin 1)
- CCL4 (C-C motif chemokine ligand 4)
- CCL5 (C-C motif chemokine ligand 5)
- EEF1A1 (eukaryotic translation elongation factor 1 alpha 1)
- EIF1 (eukaryotic translation initiation factor 1)
- FAU (FAU ubiquitin like and ribosomal protein S30 fusion)
- FTL (ferritin light chain)
- GNLY (granulysin)
- GZMA (granzyme A)
- H3-3B (H3.3 histone B)
- HLA-A (major histocompatibility complex, class I, A)
- HLA-B (major histocompatibility complex, class I, B)
- HLA-C (major histocompatibility complex, class I, C)
- HMGB1 (high mobility group box 1)
- IL32 (interleukin 32)
- MT-ATP6 (mitochondrially encoded ATP synthase 6)
- MT-CO1 (mitochondrially encoded cytochrome c oxidase I)
- MT-CO2 (mitochondrially encoded cytochrome c oxidase II)
- MT-CO3 (mitochondrially encoded cytochrome c oxidase III)
- MT-CYB (mitochondrially encoded cytochrome b)
- MT-ND1 (mitochondrially encoded NADH dehydrogenase 1)
- MT-ND2 (mitochondrially encoded NADH dehydrogenase 2)
- MT-ND3 (mitochondrially encoded NADH dehydrogenase 3)
- MT-ND4 (mitochondrially encoded NADH dehydrogenase 4)
- MT-ND5 (mitochondrially encoded NADH dehydrogenase 5)
- MYL12A (myosin light chain 12A)
- MYL6 (myosin light chain 6)
- NACA (nascent polypeptide associated complex subunit alpha)
- PFN1 (profilin 1)
- PTMA (prothymosin alpha)
- RACK1 (receptor for activated C kinase 1)
- RPL10A (ribosomal protein L10a)
- RPL11 (ribosomal protein L11)
- RPL12 (ribosomal protein L12)
- RPL13A (ribosomal protein L13a)
- RPL14 (ribosomal protein L14)
- RPL15 (ribosomal protein L15)
- RPL18 (ribosomal protein L18)
- RPL18A (ribosomal protein L18a)
- RPL19 (ribosomal protein L19)
- RPL21 (ribosomal protein L21)
- RPL26 (ribosomal protein L26)
- RPL28 (ribosomal protein L28)
- RPL29 (ribosomal protein L29)
- RPL3 (ribosomal protein L3)
- RPL30 (ribosomal protein L30)
- RPL32 (ribosomal protein L32)
- RPL34 (ribosomal protein L34)
- RPL35 (ribosomal protein L35)
- RPL35A (ribosomal protein L35a)
- RPL36 (ribosomal protein L36)
- RPL37 (ribosomal protein L37)
- RPL37A (ribosomal protein L37a)
- RPL39 (ribosomal protein L39)
- RPL41 (ribosomal protein L41)
- RPL5 (ribosomal protein L5)
- RPL6 (ribosomal protein L6)
- RPL7A (ribosomal protein L7a)
- RPL8 (ribosomal protein L8)
- RPL9 (ribosomal protein L9)
- RPLP1 (ribosomal protein lateral stalk subunit P1)
- RPLP2 (ribosomal protein lateral stalk subunit P2)
- RPS11 (ribosomal protein S11)
- RPS13 (ribosomal protein S13)
- RPS14 (ribosomal protein S14)
- RPS15 (ribosomal protein S15)
- RPS15A (ribosomal protein S15a)
- RPS16 (ribosomal protein S16)
- RPS18 (ribosomal protein S18)
- RPS19 (ribosomal protein S19)
- RPS2 (ribosomal protein S2)
- RPS21 (ribosomal protein S21)
- RPS23 (ribosomal protein S23)
- RPS24 (ribosomal protein S24)
- RPS25 (ribosomal protein S25)
- RPS26 (ribosomal protein S26)
- RPS27 (ribosomal protein S27)
- RPS27A (ribosomal protein S27a)
- RPS28 (ribosomal protein S28)
- RPS29 (ribosomal protein S29)
- RPS3 (ribosomal protein S3)
- RPS3A (ribosomal protein S3A)
- RPS4X (ribosomal protein S4 X-linked)
- RPS5 (ribosomal protein S5)
- RPS6 (ribosomal protein S6)
- RPS7 (ribosomal protein S7)
- RPS8 (ribosomal protein S8)
- RPS9 (ribosomal protein S9)
- RPSA (ribosomal protein SA)
- S100A4 (S100 calcium binding protein A4)
- SH3BGRL3 (SH3 domain binding glutamate rich protein like 3)
- SRGN (serglycin)
- TMSB10 (thymosin beta 10)
- TMSB4X (thymosin beta 4 X-linked)
- TPT1 (tumor protein, translationally-controlled 1)
- TXNIP (thioredoxin interacting protein)
- UBA52 (ubiquitin A-52 residue ribosomal protein fusion product 1)
